Organism: Homo sapiens
Source: Enrichr library BioPlex 2017
Set type: proteins that physically interact with the named protein or belong to its complex
Resource: http://bioplex.hms.harvard.edu/

Genes (18):
AURKAIP1, RPS8, MRPL4, MRPL50, FGF8, RPL13, MRPL41, MRPL46, MRPL47, MRPL12, MRPL42, RBMS3, MRPL10, MRPL39, MRPL37, MRPL28, MRPS30, MRPL35

Gene set: MRPL40
